PMC6664870-Table 1.XLSX-down-Unnamed 0
Homo sapiens, Enrichr library Rummagene signatures

Study: PMC6664870
Set type: gene sets mined from supplementary tables of open-access papers
Resource: https://rummagene.com/

Labelled down (74):
- ABCA5 (ATP binding cassette subfamily A member 5)
- ABHD14A (abhydrolase domain containing 14A)
- ACACB (acetyl-CoA carboxylase beta)
- ADGRL3 (adhesion G protein-coupled receptor L3)
- ANAPC16 (anaphase promoting complex subunit 16)
- ANKEF1 (ankyrin repeat and EF-hand domain containing 1)
- ANTXR1 (ANTXR cell adhesion molecule 1)
- AQP11 (aquaporin 11)
- ATP11B (ATPase phospholipid transporting 11B (putative))
- ATP9A (ATPase phospholipid transporting 9A)
- B3GALT6 (beta-1,3-galactosyltransferase 6)
- BCKDHB (branched chain keto acid dehydrogenase E1 subunit beta)
- BMPR2 (bone morphogenetic protein receptor type 2)
- CADM2 (cell adhesion molecule 2)
- CHST5 (carbohydrate sulfotransferase 5)
- CHST6 (carbohydrate sulfotransferase 6)
- CLIP3 (CAP-Gly domain containing linker protein 3)
- CNTNAP3 (contactin associated protein family member 3)
- CNTNAP3B (contactin associated protein family member 3B)
- CNTNAP3C (contactin associated protein family member 3C)
- COQ9 (coenzyme Q9)
- CYP2U1 (cytochrome P450 family 2 subfamily U member 1)
- DCPS (decapping enzyme, scavenger)
- DENND1A (DENN domain containing 1A)
- DSEL (dermatan sulfate epimerase like)
- EFCAB3 (EF-hand calcium binding domain 3)
- EGFR (epidermal growth factor receptor)
- EI24 (EI24 autophagy associated transmembrane protein)
- EPHA4 (EPH receptor A4)
- FAHD1 (FAH domain containing oxaloacetate decarboxylase 1)
- GSN (gelsolin)
- HOXA4 (homeobox A4)
- IL13RA1 (interleukin 13 receptor subunit alpha 1)
- IL17RB (interleukin 17 receptor B)
- IRS1 (insulin receptor substrate 1)
- KAZALD1 (Kazal type serine peptidase inhibitor domain 1)
- KLHL3 (kelch like family member 3)
- LHPP (phospholysine phosphohistidine inorganic pyrophosphate phosphatase)
- LPIN3 (lipin 3)
- LRRC24 (leucine rich repeat containing 24)
- MAP2K6 (mitogen-activated protein kinase kinase 6)
- MEIG1 (meiosis/spermiogenesis associated 1)
- MFGE8 (milk fat globule EGF and factor V/VIII domain containing)
- MKNK2 (MAPK interacting serine/threonine kinase 2)
- MMP23B (matrix metallopeptidase 23B)
- MXI1 (MAX interactor 1, dimerization protein)
- NANOS3 (nanos C2HC-type zinc finger 3)
- NOL3 (nucleolar protein 3)
- P4HA1 (prolyl 4-hydroxylase subunit alpha 1)
- PBXIP1 (PBX homeobox interacting protein 1)
- PDIA3 (protein disulfide isomerase family A member 3)
- PDK1 (pyruvate dehydrogenase kinase 1)
- PEX11G (peroxisomal biogenesis factor 11 gamma)
- PPP1R3G (protein phosphatase 1 regulatory subunit 3G)
- PYGL (glycogen phosphorylase L)
- RETSAT (retinol saturase)
- RIMKLA (ribosomal modification protein rimK like family member A)
- SERGEF (secretion regulating guanine nucleotide exchange factor)
- SERPINA3 (serpin family A member 3)
- SH3YL1 (SH3 and SYLF domain containing 1)
- SLC25A21 (solute carrier family 25 member 21)
- SPAG4 (sperm associated antigen 4)
- SSBP2 (single stranded DNA binding protein 2)
- SSPN (sarcospan)
- TBC1D19 (TBC1 domain family member 19)
- TENT5A (terminal nucleotidyltransferase 5A)
- TRPC1 (transient receptor potential cation channel subfamily C member 1)
- TXNIP (thioredoxin interacting protein)
- ULK2 (unc-51 like autophagy activating kinase 2)
- YPEL1 (yippee like 1)
- YPEL2 (yippee like 2)
- ZMAT1 (zinc finger matrin-type 1)
- ZNF395 (zinc finger protein 395)
- ZNF575 (zinc finger protein 575)
